Chrotomys silaceus: curated Gene Ontology annotations
Source: UniProt-GOA
Evidence codes: ISS sequence or structural similarity

mitochondrial inner membrane (cellular component, GO:0005743)
- MT-CYB (Cytochrome b): located in, ISS
